CCR4-NOT core complex
Caenorhabditis elegans, Gene Ontology annotations

The core of the CCR4-NOT complex. In Saccharomyces the CCR4-NOT core complex comprises Ccr4p, Caf1p, Caf40p, Caf130p, Not1p, Not2p, Not3p, Not4p, and Not5p.

Identifier: GO:0030015
Parent terms: is a intracellular protein-containing complex; part of CCR4-NOT complex
Aspect: cellular component
Evidence codes: IBA biological aspect of ancestor; IEA electronic annotation; NAS non-traceable author statement

Genes annotated directly (8):
- ntl-3 (NOT2/NOT3/NOT5 C-terminal domain-containing protein;Not3 domain-containing protein): part of, NAS PMID:23843623; IEA; IBA
- ntl-11 (CCR4-NOT transcription complex subunit 11;uncharacterized protein): part of, NAS PMID:23843623
- ntl-2.2 (NOT2/NOT3/NOT5 C-terminal domain-containing protein): part of, IEA; IBA
- ntl-9 (CCR4-NOT transcription complex subunit 9): part of, NAS PMID:23843623; IBA
- ccf-1 (CCR4-NOT transcription complex subunit 7): part of, NAS PMID:23843623; IBA
- let-711 (CCR4-NOT transcription complex subunit let-711): part of, NAS PMID:23843623; IEA; IBA
- ntl-4 (CCR4-NOT transcription complex subunit 4): part of, NAS PMID:23843623
- ntl-2.1 (NOT2/NOT3/NOT5 C-terminal domain-containing protein): part of, NAS PMID:23843623; IEA
